# GOBP_NEGATIVE_REGULATION_OF_PROTEIN_SECRETION

Organism: Homo sapiens
Source: MSigDB 2026.2.Hs, GO biological process

negative regulation of protein secretion

Members (66):
ABCC8 ADRA2A ADRA2C ADTRP APOE BMP8A CCN3 CD200 CHGA CYP51A1 DPH3 DRD2 DRD3 DRD4 EPHA5 ERP29 F2R FAM3D FOXO1 FRMD4A GNAO1 GNAZ HADH HMGCR IDH2
IL12A IL12B IL1B INHBB INS IRS1 JAGN1 KCNB1 KCNJ11 KLF7 MIDN MIR146A MIR199A1 MIR19A MIR19B1 MIR29B1 MIR30C1 MIR766 MIR93 MTNR1B NMU NPFF NR1H3 OPRM1 PDE1C
PDE8B PIM3 PRKN PSMD9 RAB11FIP1 RAB11FIP3 RAB11FIP5 REST RHBDF1 RHBDF2 RSAD2 SERGEF SIRT4 SRRM3 SYT4 UCP2

Exact source: GO:0050709
